LIN28B (lin-28 RNA binding posttranscriptional regulator B)
Homo sapiens, LncTarD

Positively regulated targets (1):
- MYC (MYC proto-oncogene, bHLH transcription factor): Urinary bladder cancer, ceRNA(let-7a), cell proliferation(+);cell invasion(+); PMID 31298933
